Organism: Arabidopsis thaliana
Source: AGRIS AtRegNet (part 3 of 5)

DAP-seq targets, PMID 27203113, continued:
AT5G33200, AT4G15545, AT2G17940, AT5G42530, AT4G04410, UMAMIT31, AT2G13710, AT2G30600, CDF1, AT1G66630, SUV2, AT3G27025, SKP1, AGP30, AT3G15700, PP2A-4, AT3G03240, AT1G03710, JAZ10, AT5G35076, AT2G45403, AT3G04540, AT2G16010, TRN1, AT4G30660,
GPAT6, ATRPAC42, PDLP6, MYB24, GH9B5, AT1G10417, AT1G50330, AT2G28280, AT1G70080, AT5G37240, AT3G52302, AT3G32050, AT5G15640, AT1G43940, MOM, AT2G24692, AT5G26990, AT5G25850, HIPP20, AT4G38040, AT5G49110, LBD16, ABCB26, AT1G30250, AT4G33890,
EXPA21, AT1G43600, GAMMA-TIP, AT4G04690, AT1G26730, AT2G05995, AT5G42565, AT2G20080, EMB2795, AT5G36297, AT2G39410, AT5G15700, ERD7, AT5G23035, KAK, AT3G43270, AT3G21810, AT1G21520, AT3G60920, CRF10, AT1G09935, DOF4.3, MOS14, AT1G31030, AP2,
AT1G78470, AT4G07675, AT1G65485, AT2G38150, NUP1, AT5G47445, AT5G54520, BGLU47, AT3G50540, AT1G36940, AT3G19550, PP2-A7, AT5G44568, AT3G54570, AT1G54410, AT1G58390, AT5G24430, AT3G58080, AT3G48210, AT1G21950, AT5G06020, AT1G48325, AT5G37351, NAC095, PHF1,
AT4G07946, PI-4KBETA2, AT3G15680, AT1G52415, AT4G35720, AT1G77500, AT1G13360, AT4G23720, AT5G08480, AT4G32000, AT3G32280, AT5G37476, AT2G39240, scpl23, MGH3, emb2410, MPC, AT3G15180, ARK2, AT1G70160, AT4G35080, AT3G44700, CRCK2, PR-1-LIKE, SNC1,
AT3G53100, ABCC3, WIP4, TCP1, EDA14, AT5G55508, AT3G42780, AT2G41910, AT2G45840, BRC1, AT1G71870, AT1G31335, AT3G50900, AT4G39190, NAC097, AT1G26930, MIR166g, AFH14, AT1G47880, AT5G54450, AT5G46013, AT2G23060, CTF7, AT1G59722, DRG1,
AT2G45412, UMAMIT36, AT2G28780, DABB1, AT5G27330, AT5G55270, AT3G48480, AT3G28640, BLH6, NYE1, CPUORF47, PECT1, AT2G05647, AT5G52770, SUE4, AT1G68040, UBC29, AT3G44093, AT4G26650, AT4G06524, AT5G42645, AT5G14480, AT5G17650, AT4G28140, AT3G30745,
AT4G03530, AT1G24530, AT4G18660, AT5G16380, AT5G45280, AT2G46540, AT3G54200, AT4G33310, AT2G04650, AT5G51500, COR47, FDM4, GR1, AT1G23700, CYP89A9, AT1G75920, BETA-OHASE 1, AT4G07747, AT5G58400, AT5G38380, AT4G31230, AT3G43220, ABCG18, AT2G18115, AT4G26710,
AT3G48120, MDO1, AT4G09040, YAB5, ML5, AT1G30760, AT1G37057, AT4G16610, APRR4, AT4G03916, AT3G47080, AT1G14470, AT4G26965, SEC8, ROPGAP3, AT3G56010, AMSH1, AT1G62790, AT4G16900, HA1, AT5G33240, AT2G07550, ATC, GDU2, AT2G40270,
AT3G27120, IAA7, AT1G49210, AT1G07040, AT5G41690, AT3G23260, CID6, MTR4, AT5G44010, AT5G05190, AT4G24290, FMO1, AT1G62820, HB-8, AT1G11230, SWC2, scpl20, AT3G20155, AT4G13120, WOX10, AT2G36410, AT5G05200, AT2G14206, AT5G12260, AT1G26290,
RSH4, AT1G12930, AT2G40085, AT3G45310, HTB9, AT3G16160, AT5G56460, THI2.2, SADHU1-2, AT1G72530, AT5G38240, VTC4, AT5G65925, ADT4, VIM1, BS1, AT3G52900, LCR59, AT5G53830, AT3G44640, AT1G80120, AT4G08160, AT3G26760, HSFB2A, AT5G63690,
PP2-A12, AT5G28698, AT1G36500, AT2G03350, GATB, AT1G02600, AT1G32760, PAB3, LRB3, AT5G23405, ADL6, AT2G18220, SHB1, AT1G06070, CPK31, AT1G56500, RTFL1, AT2G30220, MYA1, AT5G59080, AT3G30418, SLP3, CID12, FAR5, AT2G22200,
AT5G52070, HDA15, AT1G67340, AT5G10410, LECRKA4.3, AT3G28918, AT1G78480, AT1G68470, ABCI20, AGL43, AT4G14105, AT3G42794, ARF4, AT5G27715, SR1, AT5G24205, AT5G08230, TH9, CLE41, AT1G51320, AT4G24340, AT5G22792, AT5G17080, AT1G49980, AT1G23570,
LBD8, AT2G26210, ARAC1, AT2G32500, AT3G45710, AT1G12960, CYCB1;1, ADNT1, AT3G28660, AT5G41130, AT1G72550, THO7, QKY, SETH5, ABCG31, LGT9, AT1G26860, AT3G54940, MES1, LACS9, GATL3, AT2G16490, AT4G05310, TPS10, AT5G56369,
AT5G12010, AT2G23790, AT2G15500, AT1G67645, AT4G12980, AT5G62330, AT2G26270, AT5G23212, AT3G14030, BHLH101, AT3G59845, AT4G08050, AT2G06125, AT4G34960, AT5G23180, AT1G34545, SDF2, PDE337, AT1G16515, SAT32, LBD11, SUVH7, AT5G33175, AGL90, MIOX2,
SPP1, DRP4D, AT2G32280, AT3G01930, AT1G18490, AT3G58730, AT5G63225, AT2G40116, AT1G44286, AZG2, AT5G48780, AT1G09800, AT5G43710, AT1G69325, AT2G28150, AT1G27580, CML37, AT2G23970, AT1G23170, AT1G19320, AT1G33607, C/VIF1, AT4G31290, AT1G54775, AT4G09090,
AT2G14415, AT2G23171, AT5G06210, GRF5, PRR5, M10, AT5G27230, AT2G21310, MEO, AT5G07770, AT3G46500, AT1G30473, GPAT9, GDPD2, AT5G27925, AT3G03272, AT1G75160, AT5G48760, DND1, PFK3, AT3G60750, AT5G19130, AT3G43540, OBP3, AT3G18950,
AT1G16950, AT1G51620, AT5G27400, SPS1F, AT3G51720, AT2G02870, LSM8, CBP20, AT5G05020, AT5G28300, AT2G43260, AT1G65750, RHD4, AT2G44210, BRU6, ENODL1, FBS1, AT5G23700, AT5G47530, AT3G62350, AT1G13200, ARV2, AT3G48810, AT5G39330, AT1G64572,
DAN1, AT2G06070, AT2G43500, AT2G17590, PRMT10, AT3G60110, AT3G45810, UBQ12, AT3G30310, AT4G00124, SYNC1, RGTA1, HCAR, MGT3, AT4G04520, AT3G10780, AT3G05746, PTAC4, AT2G05435, PHT1;3, XTH21, NUDT7, AT5G37210, AT5G44562, TSF,
GUS1, CYP71B25, CDKD1;3, MPK5, WOX1, AT3G30778, AT1G56610, AT5G55070, AT3G15520, AT1G14210, AT2G22122, ATM1, AT5G13548, MBD02, AT3G50320, AT5G05140, TUB4, AT5G66780, GLR3.6, AT3G29785, LSP1, AT2G07320, ALPHA DOX2, HR3, AT1G31950,
AT1G09176, SADHU5-2, AT1G22670, AT5G44020, AT2G12083, AT1G35050, IAA16, ATNTH1, AT3G23740, MAG2, AT5G67390, AT4G07662, AT4G30800, GATA11, MIOX4, HYR1, AT1G08940, CLE2, AT5G54365, AT4G16008, AT4G19430, AT1G26916, AT4G29630, AT5G17350, AT3G19430,
AT5G63150, AT1G31780, AT5G48560, AT2G20320, AT2G14247, AT5G38930, BGAL5, AT5G35730, CMT3, AT1G48912, ISU2, THA1, AT2G35382, AT3G20395, AT5G28465, AT3G57750, NTT, AT4G03376, AT4G05494, AT2G03310, RABG1, LTI30, AT2G28870, AT2G34200, AT3G07150,
QRT2, AT4G37440, JOSL, UCL1, PLT1, CEL3, BSK2, AT4G07550, AT2G24330, NAC090, AT5G38386, AT2G28490, AT2G42388, AT1G08035, BG3, P1R1, AT5G16470, BBX31, AT1G77880, AT5G08390, AT5G29029, GSTU19, AT5G28892, AT2G36350, AT5G55620,
AT1G33300, SK10, AT3G24460, EMB2816, AT3G12590, KAO2, AT1G28100, GA2OX4, AT5G56520, CBL1, AGO3, AT3G29560, AT5G12270, ALG10, AT5G20060, ATZW10, AT5G12960, AT3G22053, AT5G41110, AT4G40065, AT2G13145, AT4G23110, TRM11, AT4G35110, AT5G54930,
EMB1135, MIR775, AL7, AT3G48410, AT2G06095, AT1G59880, UBC20, AT3G15750, AT5G66800, P5CS1, SUVH4, AT1G29025, MGP1, AT4G01210, AT4G10810, AT1G06980, RNR2B, AT5G62420, AT1G32160, PPa2, ZIFL2, AT4G03813, AT3G53840, AT1G23950, ZIP4,
PWD, SAC51, AT1G02110, PYL13, AT5G36290, ARI6, ATG13, AT2G32000, GAD2, AT3G09375, AGL82, AT4G06648, LEA18, FRK1, AT1G51355, AT5G24050, YAK1, SHI, NET2B, DFL1, ATX1, AtIPCS3, AT5G13970, AT1G62880, LYK5,
NPC2, AT3G22980, CH1, AT1G38065, FLA10, SPL10, AT2G38000, WRKY17, AT3G28412, AT4G08033, scpl21, AT5G41660, CDC48B, NEK2, OFP12, AT1G35510, AT1G59835, LCR86, AT3G10970, AT1G74453, SDR2, AT5G61590, AT3G43358, AT2G26720, AT4G02733,
AT1G16500, AT1G72340, AT1G30300, AT3G33058, WAVH1, AT5G10800, AT3G57680, AT5G63230, AT1G56640, PAP8, LRX3, AT1G77230, FMO GS-OX4, AT1G22700, AT5G37445, ARI7, AT4G32285, AT5G10850, AT1G14890, RHS13, MLO2, LTPG1, AT1G67020, AT2G33350, AT3G29734,
AT5G50460, FRO5, AT1G21140, AT5G55893, AT5G11460, AT3G54460, AT3G33009, AT1G12080, AT1G32880, SCRL4, AT5G65850, CB5-A, EXO70H2, AT5G37940, ARL1, NUDT8, AT5G53540, AT5G39670, NAI2, AT2G22730, SCL5, AT2G01990, AT5G64735, AT5G27770, AT2G12780,
AT3G63240, GATA29, IPT3, AT1G64150, TET6, AT5G52810, AT3G26612, AT1G04880, AT3G49710, LEJ1, AT1G44020, AT1G52490, CYP71A24, AT3G46630, RWA1, RAV2, AT3G45690, IMS2, AT3G52700, AT4G31170, MYB64, THI2.1, AT5G28524, GASA1, AT1G18810,
AT3G21980, AT5G06560, ATR, AGP10, AT1G74830, AT4G22940, AT5G22890, AT1G56680, AT2G38990, AT5G44585, AT3G08570, AT5G45620, CYP706A4, AT1G64330, LACS1, AT2G16015, SHM1, CYCD4;1, AT1G47570, AT1G01390, SNRK2.2, PG2, AT4G16070, AT5G55856, CYP87A2,
ATA27, AT3G24640, AT5G07590, IND, AT2G12920, AT5G03370, AT3G29771, AT2G44400, ANK1, NAC046, AT5G23575, AT1G56400, AT5G65500, AT1G47610, AT5G05657, AT3G16712, AT5G04090, AT2G43550, AT1G21475, AT5G11650, AT1G29290, PGSIP4, AT1G51240, KCS13, AT1G50100,
AT2G15950, AT1G47900, CNGC15, XRI1, AT5G07030, AT2G23530, AT5G16430, AT1G13680, ZFP3, AT5G17340, ACOS5, FT, AT3G32043, AT3G03570, BLH2, AT4G21366, GT13, AT5G50860, MLP328, PUB4, AT1G14686, MEE11, AT2G22930, AT2G43640, DEG1,
AT5G03660, AT5G16920, HB33, AT1G31550, AT4G03965, AT5G46950, ARF9, AT5G28545, AT1G09200, LCR48, AT1G23074, AT1G31110, GALK, AT1G27750, AtIPCS2, WSIP2, IAA28, AT3G62190, AT4G09100, AT3G13175, SCL30, AT2G45434, AT1G32580, TOM2A, AT4G17486,
AT5G24640, AT2G46630, CASP2, PDF1.3, ORG4, AT5G02430, TOC33, ENT6, emb2734, AT3G43900, AT5G19390, AT3G32389, AT5G57040, AT5G62240, AT3G04715, AT2G37890, AT1G54200, MYR2, AT2G35120, AT1G33880, RGF2, OZF1, AT1G10657, AT1G47350, AT5G53635,
AT3G55550, AT1G21320, LEA14, AT4G04547, AT1G67300, SUVR4, AT1G24300, PFK6, SWEET7, AT3G05860, WRKY38, AT5G47020, DI21, AT5G37480, AT2G26100, AT4G19800, FAD6, FUT4, AT5G28886, AT2G22420, UGT78D2, AT3G21985, AT5G06580, AT3G59500, AT3G02620,
AT3G20650, LCR69, AT3G55573, TSL, AT1G13609, AT5G42146, AT5G66053, AT5G46840, AT3G48640, AT4G17915, AT2G03500, AT4G26240, AT5G06480, DYL1, TGG2, PHOT1, ARP7, AT5G55560, XTH4, AT4G13710, MIR396b, AT1G54620, AT4G35750, AT3G55672, ENP,
AT5G62865, AT5G64850, AT1G60160, AT3G12020, AT2G39040, PID, AT1G67455, MEE23, AT2G07620, LBO1, AT5G35495, AT1G04990, AIF1, SD1-29, AT4G16680, PRA1.F1, AT2G43445, AT3G25725, AT4G11930, AT5G35405, AT5G41835, AT2G04925, AT1G52942, HEI10, AT4G22870,
AT5G48860, AT2G37950, BGLU8, AT2G15120, AT3G58690, AT5G47690, AT4G08520, AT4G10480, AT3G44950, AT3G47090, AT2G23093, AT1G56710, RNEE/G, AT5G10580, AT3G30122, AT5G33253, AT1G61900, AT1G23750, AT1G28080, PP2CA, AT4G35070, AT5G04780, CYCH;1, MT2A, AUF1,
AT4G21970, AT5G26830, AT1G76350, AT5G23160, AT1G56553, RecQl3, TMT2, AT2G06235, AT4G08134, ROPGEF7, AT5G50175, SP1L1, sks5, SYP112, AT1G33220, PAF2, AT4G33730, AT4G18850, VIP5, AT1G24068, AT5G52750, AT1G61670, AT1G52211, AT5G17270, AT4G10540,
ERF11, AT2G15740, VND7, AT1G09640, LCR36, MIR166d, ATSAC1, BIP1, MIR164b, AT3G62010, AT1G80720, AT5G66310, ARCK1, DDF1, SCRL17, AT1G30030, AT4G31115, AT2G26800, AT3G28780, ERD15, HB-2, AT1G72110, AT3G28410, AT5G22850, AT5G39473,
AT2G16000, AT2G05820, CRK16, AT4G30830, AT3G56610, UBC36, AT1G51210, CRF5, AT4G19110, AT1G73610, AT1G22110, WRKY14, AT4G08263, CYCJ18, AT2G27180, AIG1, AT5G54067, PRMT11, BSL3, AT3G28985, AT2G11850, AT1G55760, AT4G14820, AGP9, UNE1,
AT1G60700, ZML2, HSFB3, AT5G49420, TPR10, EXP26, VCS, AT3G02510, AT1G57906, AT2G10030, AT3G19920, IDD5, CYP706A1, AT5G01050, AT3G22690, RPL15, AT4G08960, SCL30A, AT4G05590, AT5G43105, AT2G02490, AT4G27620, AT1G63040, SS1, GSTU12,
PFD1, NAC099, ATK3, AT5G47390, AT3G01328, AT3G19080, IP5PII, AT5G14880, AT1G19370, AOX1A, SHM3, AT4G08875, AT1G65490, AT1G77780, AT5G49130, RLP42, AT3G31023, AT1G46336, LOG9, AT1G36675, AT2G29800, AT5G51590, AT1G70200, AT2G20250, AT3G07090,
WRKY34, AT4G12900, AT3G49910, AT1G25240, ALP, AT4G15080, AT1G67105, MIR164c, AT1G07705, AT4G36268, VDAC3, LCR73, AT2G46192, PFK7, AT1G77660, AT5G51055, AT3G55420, AT5G09225, RGTB1, HSFA3, AT3G22210, AT1G12330, AT4G32640, AT1G24290, AT5G50180,
ECIP1, AT3G06470, AT4G02320, IRX15, AT2G05590, MYB112, AT1G02952, AT2G22510, AT1G18720, EMB2756, CDL1, AT5G49525, AT2G22241, PUM11, AT5G19630, CSLG2, AT1G28306, GSR2, AT5G18750, AT3G46490, AT2G41790, SUVH3, AT2G37540, CDS1, AT1G21680,
AT3G45180, SGT1A, AT2G33509, PTR5, AT2G18310, DECOY, AT1G48800, AT3G24180, AT5G41290, AT5G65600, EXO70F1, AT1G71810, AT4G05170, AT2G43890, AT3G09032, LURP1, AT4G03292, AT3G57620, ALPHA-SNAP1, AT5G65166, AT2G28120, AT5G35560, AT1G54440, AT5G36005, AT3G55665,
AT4G26190, AGL87, AT5G02940, AT3G18840, AT2G33970, AT5G63500, AT5G09310, AT5G14360, AT1G74750, IQD26, BRL1, AT2G07630, AT2G22955, DRP4B, AT1G61590, AT3G19595, AT4G03730, AT3G54680, AT4G24050, AT2G39980, PDIL5-1, FK, TET5, AT4G32750, AT3G13525,
LOX3, EXO70G1, AT4G33500, EBS1, AT3G16432, PS2, AT1G33890, AT3G30187, SSN2, AT3G26855, NAC1, AT1G76994, AT3G49765, AT4G22650, AT3G07400, AT1G65070, GRF11, TTL1, AT1G22570, AT2G14030, EXPA14, AT4G33060, PFA-DSP1, AT3G42786, AT3G49640,
AT4G22190, AT4G26255, PLP6, AT1G64618, AT5G35970, AT1G70030, AT3G30335, AT5G65274, UNE15, AT3G29805, AT5G53205, AT2G25890, AT1G14340, AT2G15250, RALFL26, AT1G68820, AT1G27640, MPK17, CYP715A1, MUR4, PME61, AT5G05830, OPT9, AT3G16750, AT3G58050,
AT3G53810, AT1G17910, AT5G35601, AT4G11790, LCR43, AT2G40130, AT1G70020, TIC, AT4G00880, ARFB1B, AT3G59440, AT2G28600, AT3G50940, DEAR3, AT2G04480, AT2G23900, AT4G17020, AT2G34800, AT4G26280, AT1G42460, RRTF1, AT5G21940, RAD23D, SK20, AT1G07160,
AT1G78730, AT1G71250, AT3G05950, AT5G09630, PER4, AT3G55650, EHD2, WRKY54, BZIP49, AT2G45090, PPOX, PAH1, AT5G33422, AT2G41270, AT2G33160, AT5G03880, AT3G22415, SHN2, AT5G01365, AT4G18425, ATGA2OX1, GAE4, PHT2;1, BAG2, AT4G22440,
rps15ae, TPS3, AT2G04500, AT3G22057, AT5G56390, AT1G01490, AT1G62870, GTG2, AT1G78740, AT5G26730, AT3G42835, AT1G78260, AT2G21440, AT5G37442, AT1G52342, AT1G73510, AT5G48510, BPC3, HAT14, TOP3A, PDK1, CAT3, AT2G17760, AT5G32630, AO4,
AT4G11393, AT1G56480, AT2G10840, AT5G18990, AT5G19340, ARFA1D, CIA2, AT3G47160, SCO1, PnsL1, RLP25, AT4G37700, CHR40, AT5G52710, NIH, AT3G50570, RR19, WAK5, AT3G60910, AT3G24535, AT4G18940, MRB1, AT4G19220, CYCD5;1, AT4G11355,
MAF1, AT5G64030, AT5G44060, AT3G11720, AT2G10230, AT5G08010, AT3G03360, UPP, AT5G42350, AT5G42670, AT1G32460, bZIP5, AT3G28280, AT3G55410, AT5G04550, AT2G31800, RLP18, AT3G44757, AT1G12660, AT5G38400, GSTU4, CAF1, EDA1, AT5G52050, ATXRCC1,
AT4G11040, SCPL11, WRKY15, AT3G13250, LCR6, AT3G54150, SDG25, AT5G58495, SEC6, MYB56, WRI4, AT3G11150, AT3G28990, AT1G50800, AT1G43415, AT1G55045, AT4G07950, CNGC14, SK 11, AT1G33190, AT3G29738, AT5G08430, AT4G32915, AT2G07600, PRX52,
NLA, CRTISO, CLC-B, AT4G09565, HSD5, AT2G14796, CYP81F3, AT2G07360, AT1G66450, POK2, AT3G44955, AT5G03100, AT2G06296, AT1G36150, AT4G16045, ERF1, AT1G20070, AT1G70680, MPK18, GYRB3, GASA2, AT4G12410, RPA70D, AT3G19200, AT4G05090,
AT1G61750, AT2G36710, SAC3C, NSP1, AT1G18950, AT3G45242, AT2G20142, AT3G26490, ABCG37, AT2G01913, AT5G34841, AT2G10460, AT1G70820, AT1G32780, AT2G30660, MPK6, CRLK2, AT3G24690, AT5G63820, AT3G18900, PC1, ALF5, GEX2, AT1G32660, RALFL24,
CYP71, OVA1, AT5G60680, AT5G61990, AT5G26912, AT1G58010, AT1G69020, AT3G48510, AT3G49307, AT4G16810, SOG1, CYP706A7, AT5G48570, AT1G62310, JAL22, AT3G61571, MYA2, AT5G45240, MAP65-1, AT1G24600, AT5G52690, AT1G50980, LCR17, AT4G06752, AT1G79570,
AT3G30370, AT1G48550, AT5G48420, UGT72E1, AT2G05025, PnsB3, AT3G60790, AT1G06100, AT5G37650, AGL86, LAS1, AT3G21945, AT1G52460, HEMG2, AT1G80440, CBF2, AT2G28920, AT3G31900, EMF1, AT1G20270, NRPB6A, AT5G53710, AT3G58960, APG12B, NOL,
ATG8B, AT5G03030, CCR1, AT1G66090, AT4G24070, AT3G05675, DIC3, AT5G22555, AT2G27240, GRP-3, AT4G14270, MYB84, AT5G37250, AT4G28770, AT1G76580, AT2G05680, AT3G21910, AT4G08640, AT3G60961, AT1G78995, AT3G29570, GTG1, PIP3, AT2G43600, AT1G34360,
AT1G21420, AT2G25590, AT3G06450, AT5G02000, AT5G41630, TPX2, AT2G38920, RbcX1, AT4G24973, AT4G11440, P5CR, AT5G28642, AT2G36320, DD18, AT3G44960, ALPHA-SNAP2, AT3G32140, AT2G26695, AT1G53039, AT1G65690, AT1G73560, AT2G18721, ATCRT1, AT1G69080, AT1G73820,
AT2G25740, AT3G57160, AT5G63930, ROPGEF10, GA20OX2, AT1G04430, GA20OX1, AT1G67130, TKI1, DL1D, AT3G20610, AT5G02950, XID, NAC019, AT3G44800, AT3G42190, AT5G60370, MLP329, RTFL18, AT2G10710, HMT-1, AT5G33330, NUB1, AT1G10652, AT1G19530,
NHL25, AT1G03280, LBD13, AT2G32050, AT1G47300, AT3G26486, NAP1;1, UBC13, AT1G50590, AT1G15130, AT5G67411, AT2G10830, AT5G26760, AT5G18490, AT1G63240, DCP5-L, TSA1, HAC5, GAMMA-ADAPTIN 1, AT4G04293, AT4G12334, AT1G74940, AT3G11415, AT4G10870, AT1G58120,
AT3G55070, LON1, AT1G12663, AT1G66855, AT2G24700, PRE1, AT3G63340, CPK13, AT3G12981, AT2G04033, CRF3, AT4G15060, AT1G19620, AT2G32710, USPL1, AT3G31430, AT3G19085, AT3G43350, MPK15, AT2G23860, WRKY3, AT1G58590, AXS2, AT1G45688, BRXL1,
APP1, AT5G08510, LDL1, AT1G13940, PLPB, CYP735A2, AT2G12330, HB-7, AT4G04630, AT2G45730, Prx37, AT1G27040, AT4G32110, AT1G22030, FD3, AT4G28010, PR4, AT4G37710, AT1G08125, IDD11, LHB1B1, AT1G69460, UBC12, AT1G29160, AT5G13340,
UKL2, AT5G43000, IGPD, AT1G61105, AT4G13620, NDT2, AT2G15850, AT3G02610, GH9B18, EDA35, ATPD, AT2G34040, AT2G07530, NFXL2, AT5G25270, TUF, AT3G50580, AT5G39010, BGLU36, AT3G06480, AT3G60340, UBC2, LCR27, IAA11, emb1187,
AT1G47765, AT1G49730, AT5G32613, AT2G23945, ABCG16, AT4G05270, AT3G50560, AT4G14240, GLX2-1, IQD16, AT2G23755, AT1G63410, BGAL2, AT3G52120, AT3G42810, AT1G26240, APRL6, AT3G13140, CYP71A12, AT2G38250, AGL31, AT5G51310, LYM2, AT4G05145, AT4G15660,
AT5G59360, AT3G50010, AT5G33410, AT1G65481, AT2G46170, CLE16, AT1G18540, AT3G15970, AT3G55735, AT2G23370, AT1G30730, AT3G30743, AT4G19380, AT2G03900, AT1G26940, CYP88A3, AT3G10300, AT3G12970, AT5G39450, TKPR2, LSH7, XIJ, AT5G52530, AT2G33410, AT1G54050,
Tudor1, DEP, AT1G35461, AT1G15740, ATRX, AT2G11010, AT2G14760, CCH, NTH2, AT5G03480, AT4G23215, AT2G14190, AT3G16940, AT3G30200, AT5G41400, CDF3, SOS3, MYB23, AT3G09160, AT5G01110, AT1G72490, CAK4, EXO70D1, AT1G21651, AT1G28260,
AT3G44570, AT1G61097, GLP4, AT2G24625, AT5G18755, AT1G17680, AT1G30350, AT4G29440, AT3G01750, AT1G77040, AT3G27884, ZAT11, AT3G61678, AT5G28070, AT3G11300, AT4G01140, AT5G18130, AT3G45253, AT5G35688, TOP1ALPHA, AT4G14310, AT2G28680, UBC31, AT5G07940, AT5G62340,
bHLH071, AT2G06390, CRF9, AT1G29660, LCR75, AT2G07486, MEE14, AT1G62045, AT1G80170, AT1G33709, AT1G42888, AT5G60430, AT5G59000, GATA9, AT4G10330, ACX3, AT2G07270, AT1G18830, AT5G10740, TAO1, SMC5, ATRER1C1, BHLH92, AT1G11740, MIR406,
GPAT2, EMB3006, AT2G07770, AT4G05400, AT2G03913, BGAL15, AT2G35900, RR23, MPK20, AT3G32040, AT5G14030, CSP3, AT5G36296, AT3G29000, AT1G08530, AT3G47330, RCN1, EIF3A, AT1G61795, RHF2A, SPX1, AT5G43570, AT4G30760, KAI2, UGT75B1,
SWEET10, NP1, AT2G18890, AT1G11915, HKL1, AT3G26880, ACR5, CMPG2, AT5G53500, AT4G26480, AT1G57540, AT5G60580, HB2, ADF5, AT4G02325, AT4G16146, COL9, AT1G31090, AT4G19550, AT1G36580, AT5G28497, mMDH2, AT4G14740, AT2G16140, XRN4,
AT1G05120, AT3G51440, AUG5, AT5G35341, AT2G41330, AT1G34281, KUP11, AT1G13720, AT1G27200, ABCB22, AT5G49680, AT4G33800, AT3G45252, CHX18, AT2G29220, AT1G34500, AT4G05635, AT1G34250, KCS16, AT1G61450, AT1G74490, AT4G25225, AT4G31470, AT1G64890, AT2G19130,
AT3G43950, PME31, FMA, AT5G03970, AT5G50011, AT1G72420, AT2G27700, PSK3, AT2G07780, E13L3, AT4G08406, AT5G14690, AT2G04260, EDA21, AT5G23550, AT3G11130, AT1G50732, IGMT2, AT2G39630, CAM6, AT3G16560, AT5G37383, AT3G44140, AT3G27968, PAE2,
MIR773a, PARVUS, AT3G28120, AVP1, ATP-PRT2, AT1G77910, AT4G28840, ROPGEF5, AT2G19400, AT4G28940, EXLA1, AT1G63850, CB5-E, MIR156c, AT1G77890, AHL20, AT5G42660, AT5G42250, PHO2, NST-K1, STK, MUB1, AT5G19890, AT1G32930, AT5G59500,
AT5G21280, AT1G45163, AT2G43200, AT2G22425, AT4G21213, AT1G31910, AT3G28855, AT5G02811, AT5G06330, AT2G11851, AT1G15757, AT3G10130, NRP1, AT1G70780, AT4G17800, GSL05, AGL97, AT5G01470, AT5G53840, BGLU29, AT1G36480, NAC6, AT1G62480, AT3G21470, AT5G19100,
AT1G24212, AT4G02910, AT3G11825, AT2G21172, EIL1, AT1G33030, AT3G10330, AT4G09690, AT3G01310, AT3G31810, AT3G61840, UVH3, CSN5A, AT2G33520, ATCTH, AT5G22170, AT5G51570, ST2A, AT5G49770, AT2G39415, AT2G39860, CKS1, AT1G36520, AT5G42850, AT4G31320,
AT3G29635, AT2G24600, AT3G58580, AGD2, AT1G43770, AT1G31690, AT4G33960, RLK1, F3H, GSTU9, ATG18B, CYCP2;1, AT2G34950, AT1G52618, YUC2, TET16, AT1G32730, BGLU42, AT5G61610, AT2G17043, GSTF2, AT4G38820, ACHT2, AT2G24693, HCC1,
PRP4, HB40, AT3G13670, MEE3, AT1G65985, ATMS1, AT4G20840, AT3G46420, AT1G34110, AT5G11580, DEG7, AT3G26742, AT4G08035, AT4G04426, GATA5, AT4G08460, LDL3, HESO1, CRK8, DER1, AT2G20350, AT4G38010, AT1G04480, CPK21, HSP17.6II,
SUVH5, AT5G21105, AT2G10520, AT3G54925, AT4G16892, AT2G18560, LCR4, ECT11, RTFL17, SHA1, HYP1, AT1G03640, SCRL2, AT4G10730, FBS3, AT3G43750, TUA4, ERD10, AT5G27340, AT2G16960, AT1G62330, AT4G22545, AT3G14452, AT5G41320, AT5G10695,
AT5G46130, AT1G10705, RLP20, AT1G61160, STP2, RIC5, AT3G45680, AT2G23672, TAS1B, RPS1, AT2G03490, AT2G05580, AT5G24840, AT3G22410, AT1G13820, AT5G66790, EXLB1, WRKY21, AT5G62360, AT5G34749, AT4G07945, AT2G21530, AT3G13940, AT3G23060, GATA3,
AT5G63340, AT5G37570, SUC1, DEG2, LINC4, ESP, LOX6, AT1G69250, AT5G26622, AT4G04221, CTC1, AT4G03920, AT5G03060, AT5G39250, ArRABA1h, AT1G08032, AT2G22070, AT1G61960, GA3OX3, AT2G40004, LOX5, NAC058, AT1G28620, AT3G27880, PLAT3,
PDF1.2c, AT5G28930, AT4G09500, CPSRP54, CDPMEK, SKdZeta, AT2G39805, AT2G34970, SADHU9-1, AT5G32975, AT1G36320, AT4G23340, AT3G21755, PMT5, MIR447a, AT1G51990, AT4G37175, AT3G05545, NPSN12, AT3G01260, AT1G59790, FLS4, EMB2763, AT5G50915, TPS8,
AT3G11850, VATG3, ASHH3, AT1G55625, MMH-1, AT4G32990, HBP1, AT3G18300, PAB2, AT3G16850, AT3G42920, AT5G52380, NDL2, AT3G18770, AT4G33820, AT2G47485, AT5G42060, AUF2, AT1G53180, PUM8, AT5G41450, AT4G12432, AT5G28605, GP ALPHA 1, AT1G12570,
AT5G53490, TBL1, MAP1C, AT4G33070, AT4G17310, ELF5A-1, AT2G11507, AT3G52710, AT3G45070, AT1G73600, AT2G40310, AT3G45770, AT1G22430, NADK1, RPN12b, SPL, AT4G28790, AT5G11840, PERK5, NLM1, AT1G80130, AT5G24200, AT4G13968, AT1G63560, FIB,
AT5G10504, AT1G68400, BBM, AT5G44830, NF-YB5, SMC3, AT1G55450, AT1G38140, AT1G58320, MBAC1, AT5G64880, PP2-A2, AT5G45430, AIL5, UBQ6, AT1G12990, AT1G49580, AT3G42763, AT1G48660, AT2G30942, AT3G57280, PDF2.1, AT3G59923, AT4G03680, NAC071,
AT2G37200, AT1G56020, AT1G11960, AT1G76590, AT3G27100, AT3G62336, BOA, AT3G42450, AT4G07786, AT3G49560, AT3G24840, AT5G46873, AT4G21260, AT2G21350, CHX24, AT1G47400, REP, AT1G65032, AT3G26010, AT2G30032, SYN4, AGP24, SK9, AT5G29015, AT5G46600,
AT1G27530, AT3G07070, AT3G30580, DOT4, PP2-B12, AT2G46560, EDA24, AT1G72890, AT2G36632, GGR, AT3G03773, PUB23, AT2G03410, AT5G39410, RBL12, ALD1, AT3G47100, AT1G11950, AT5G44760, PAP11, FKBP13, AT4G08660, IDH1, AT5G38690, AT3G13210,
RABB1C, AT3G44005, AT5G44360, AT4G39404, AT1G47540, AT5G40750, AT3G42970, AT1G80450, AT1G33930, AT1G67330, DMC1, AT5G37400, AT5G15570, HDG11, AT2G28810, bZIP48, AT1G57580, AT4G05595, AT1G61320, PDLP8, ADF9, C2, AT3G24506, LSH5, AT5G33280,
AT4G08351, AT5G25451, AT1G35614, TRM25, AT1G44760, CYP705A4, AT4G14743, AT2G29010, UGT88A1, AT2G40910, AT1G30050, AT5G36090, PAB8, AT5G57400, AT2G17670, AT5G18015, AT4G37510, ICK6, ETL1, AT5G33070, BCAT3, PIF7, AT5G17930, AT5G57370, PEX11C,
AT2G17525, CIPK26, ENODL5, AT3G19970, AT4G23500, AT4G04972, SHN3, AT2G24255, RIP4, AT3G42386, AT2G21300, AT1G06360, CCL, AT1G61080, AT2G25975, AT3G53680, ELF5, AT3G23620, emb2746, TRM21, AT2G43760, AT1G10650, AT1G69790, AT3G42545, AT1G59740,
UBC25, AT5G53590, AT1G69828, ATOZI1, AT3G03730, AT4G19400, AT2G45135, AT3G30867, EDA30, AT1G75740, BPC2, ATCOAE, CSN6A, GAMT2, AT3G27390, AT2G36220, SRS7, AT5G03000, ZWI, AT1G35150, AT2G32130, AT5G28469, AT2G37070, AT4G02655, AT1G76170,
NAC014, AT1G07560, UBC14, AT5G22390, AT2G29070, AT2G15770, AT1G10660, LCR76, AT5G38005, AT2G04036, AT5G40810, AT1G05894, AT3G02670, AT2G05410, AT4G01490, ARF11, AT2G35050, AT5G44090, AT3G12965, AT1G33080, AT5G38260, AT5G58900, AT1G68500, RAP74, HDA9

Transcription factor: LHY (AT1G01060)
